Organism: Homo sapiens
Source: miEAA, NPInter mature

microRNAs (1):
hsa-miR-338-3p

microRNA set: NONHSAG045081
